Organism: Homo sapiens
Source: KEA3, PhosphoNetworks.rawKSI library
Content: substrates found on protein microarrays (PhosphoNetworks)

Substrates (85):
MED7, CNOT6, GNA12, SARS1, PPP5C, FOXN3, ZBTB16, ARHGAP20, SPAG7, MT-CO1, E2F3, NOL7, LAS1L, PPP2R1B, CSNK1G2, DDX59, HIRIP3, DNAJB2, MLX, ANKRD1, NIPBL, DYRK2, HSFY1, EIF4H, ETS2,
ABI2, TERF2IP, FGR, MAGEA12, WWP1, CAMKK1, MDFI, AURKC, PKNOX1, POLR3D, MBNL3, MAPK7, PPIE, CRIP2, TTF2, FOXP4, PRIM2, LIG1, CAMK2A, ZCCHC8, ZNF410, PDS5A, MXD1, ARFGAP2, ZNF428,
EIF4A3, SHC3, STK16, EIF4B, MTA1, NOC2L, CSDE1, TBX20, OTUD7B, UBXN1, NUP107, RPA1, MAGEB6, SRF, ETS1, PRDM10, PRKD2, CLK2, NFYB, EIF2AK1, SSBP3, RBM17, IRF3, MAGEA9, RAD51,
MAPK12, SRSF2, DCP1A, SMAD4, DDX46, XRCC4, SNAI1, LINC00471, ETV7, GPBP1L1

Kinase: MAP3K11 (mitogen-activated protein kinase kinase kinase 11)
